microRNA set: chylomicron binding (GO:0035478)
Species: Homo sapiens
Database: miEAA, GO Annotations indirect mature

microRNAs (13):
- hsa-miR-6880-5p
- hsa-miR-552-3p
- hsa-miR-4516
- hsa-miR-5703
- hsa-miR-3165
- hsa-miR-1197
- hsa-miR-8071
- hsa-miR-4531
- hsa-miR-4434
- hsa-miR-8080
- hsa-miR-513a-5p
- hsa-miR-335-5p
- hsa-miR-1178-3p
